Gene list: lysozyme
Species: Homo sapiens
Database: Harmonizome dataset GeneRIF Biological Term Annotations
Set type: biological term
Association: gene-biological term associations from literature-supported statements describing functions of genes
Measurement: association by literature curation

Genes (16):
ADRB2, B2M, CFTR, CHIT1, CLU, ELF4, IL2RA, LALBA, LTF, LYZ, M6PR, MYB, S100A8, S100A9, SLPI, TGFB1
